# prolactin signaling pathway

Organism: Homo sapiens
Source: miEAA, miRPathDB GO Biological process mature

microRNAs (2):
hsa-miR-4310, hsa-miR-7157-5p
